peptide hormone receptor binding (GO:0051428)
Danio rerio, FishEnrichr library GO Molecular Function 2018

Set type: genes annotated to a Gene Ontology molecular function

Genes (12):
adcyap1a, psmc5, pthlhb, vipb, gnrh3, lepb, adcyap1b, gnrh2, ghrh, lepa, vip, pthlha
